JDP2 (Jun dimerization protein 2)
Homo sapiens, ChEA3 tissue library, retina

Content: genes co-expressed with the factor in samples of this tissue

Co-expressed genes (300):
AGPAT3, C6orf120, RABGEF1, MTCL1, PINK1, PPP3CC, SNTB2, PPP1R3F, WLS, SPRYD3, PEX14, COQ10B, TOB1, HTRA1, ICMT, OSBP2, FAM174A, GUCA1A, VOPP1, RNF6, MXRA7, PANK4, PLEKHB2, CLUL1, FSCN2,
FABP12, NXNL1, FXR2, CNGA1, CD99L2, DDC, AMMECR1, ADD1, TSPYL1, ABHD8, PGM2, ROM1, BORCS6, ALDOC, RGS9BP, URGCP, SPEF1, DNAJC5, CLTB, NPTN, CBX7, GNAT1, ATXN1, PDE6G, CLMB,
SLC24A1, EGF, LRTM1, TRDN, MBNL2, KCNJ14, GPR137B, DUSP10, IMPG1, EFR3A, CABP4, GRK1, TPRG1L, REEP6, RP1L1, TBC1D10A, HAGH, MFGE8, GRTP1, SERPINI1, GNGT1, ARPIN-AP3S2, ARR3, RHO, NR3C2,
IDH3A, RDH12, TECPR2, CARTPT, CRY2, HS6ST1, WIF1, GOLGA3, SLC12A5, PCP2, PDE6A, HIGD1A, SLC25A4, SAMD8, VPS37A, TTC39C, OPN1MW3, SLC25A25, DTNBP1, RPS19BP1, SPTBN5, VGF, SNX21, FRMPD4, CNKSR2,
BCL2L13, HK1, KCNV2, MCUR1, THSD1, ARMC9, PELI3, AGT, NSMCE3, PRPH2, CA2, TSR2, RASSF2, SIK2, INPP5A, NAAA, GRK7, VPS37C, RLBP1, BBS12, ZFYVE28, PDE6B, U47924.6, LGALSL, TOMM40L,
PRCD, IDE, ADIPOR1, ZDHHC2, GUCY2D, MEF2C, RGS9, EML2, VAT1L, RP5-1187M17.10, PEBP1, SAG, MPC2, GUCA1B, AP1B1, PGGT1BP1, SLC34A1, CH17-128G5.1, PFKP, SNX18, TCEAL3, LRRC24, CFAP410, NEURL1, GUCA1C,
ZNF787, GABARAPL1, LBHD1, RS1, FMN1, DGKE, RRH, GPR152, LRIT2, ANO2, IL6ST, GLUL, USH1C, LRRC23, ENPP5, GUK1, ELOVL4, B4GAT1, ARL6IP5, NKAPL, PKIG, GLB1L2, ATP6V1H, DRD1, TADA2B,
MAP3K5, MID2, SELENOT, HECTD1, MAP1LC3A, NSF, APLP2, ZPBP, PHLPP2, KIAA0513, GSKIP, ABCD2, TLCD5, SPHKAP, ITPKC, AQP4, CEP170B, MYL4, FAM169A, SERINC4, GNB1, NAPA, PLEKHO2, GOT1, ABCG1,
UCKL1, KCNH5, OR5P3, PNMA8B, SYNDIG1L, CTC-273B12.7, GHITM, PRKAR1B, SUSD3, DISC1, ZDHHC5, ARSG, SLC6A6, FBXW4, TEF, CCDC87, NRIP3, RHBDL1, SYNGR1, RAB18, TAFA3, PPM1H, BHLHE23, MEGF9, TIGD4,
RPP25, ATP6V1E1, CFAP99, PDE8A, IGSF8, SLC16A14P1, LMOD1, COX7A1, LNP1, CACNB2, KRT18P33, AIPL1, MARCHF9, GUCY2F, G6PC2, IRF2BP1, GMNC, PLEKHB1, SLC25A42, ERLEC1, DPP3, CDS1, SOWAHD, JAKMIP1, LMTK2,
GABRD, TRBC2, PHB1P11, SH3TC2, FAM187A, LIN7B, PDZD8, ZMYND19, NRL, SEMA7A, GDF10, GNAZ, HCN1, MBTPS1, DYNC1I1, C15orf61, RIMS2, SEC22B, LIX1, KLHL34, ESPN, PRR35, LRRC39, DBP, LRIT1,
KRT8P26, BBS7, KLHL11, ENOPH1, DNAAF19, GABRR1, OAF, USP2, REEP2, TMEM221, DDRGK1, FAIM, ATP6V0E2, ITPR2, CNGB1, RP11-529A4.12, PXDNL, SCG2, KRT8P46, GRM1, SLC32A1, HLF, GNB5, SCAMP5, YJU2
